NFAT5 (nuclear factor of activated T cells 5)
Homo sapiens, ChEA3 tissue library, prostate

Content: genes co-expressed with the factor in samples of this tissue

Co-expressed genes (300):
SMG1, TET2, INO80D, CHD9, LATS1, RC3H1, AFF4, KMT2A, USP34, WDFY3, MRTFB, AFF1, USF3, RALGAPA1, HELZ, ATXN7, ASH1L, MYO9A, BPTF, ZNF407, UBN2, SCAF8, RESF1, KANSL1, BRAF,
PHC3, TULP4, RORA, NF1, ZNF91, RGPD6, GPATCH2L, ZNF507, ARID2, NIPBL, EP300, SYNRG, HOOK3, TNRC6B, CRYBG3, ARIH1, RP11-274B21.1, LPP, REV3L, CHD2, USP53, ATXN2, KMT2C, ZNF621, SMG1P1,
REL, VPS13C, BLTP1, KRABD5, NKTR, XRN1, EPC1, ZNF721, LRRC37A3, ZNF264, MTMR10, ZNF483, MBD5, SBF2, ZNF292, NPIPB4, MDM4, LRRTM2, AGO3, MPV17L, SHPRH, KMT2E, ZNF708, BAZ2B, ZNF417,
SMAD2, ARHGEF12, ARID1B, SMG1P3, CARINH, ATF7IP, CFLAR, MED28, NCOR1, RNF169, SLMAP, ZNF562, ZNF493, VMP1, INTS6, TAB3, LCOR, NOTCH2NLA, SETBP1, BIRC6, ZNF462, IL6ST, DENND4A, MAML2, MACF1,
ARL17B, NHLRC2, AAK1, TNRC6A, DMTF1, DDX17, N4BP2L2, FBXL20, TRIP11, CYLD, ATAD2B, PHACTR2, UTY, ZKSCAN1, RELCH, LONP2, ZNF280D, BRWD1, ABCA5, ZNF586, ZNF33A, GOLGB1, NCOA6, AKAP13, YLPM1,
RUFY3, SPDYE16, MAP3K2, BRWD3, ZNF460, ZBTB37, LRCH3, ZNF431, SETD2, MTUS1, TIAM2, ZNF587B, SON, KDM7A, ATXN1, MON2, ZKSCAN8, BMPR2, MED13L, RAB11FIP1P1, ZNF782, AKAP11, TVP23C, VPS53, ZNF141,
SETD5, DICER1, SH3D19, ZNF470, DPY19L3, GCC2, CNOT4, ZNF451, SYNE2, CLEC2D, BMS1P1, ZNF587, RAPGEF2, ELF2, HMBOX1, ATG2B, CCDC186, AC092881.1, ZNF841, MARF1, ZNF334, ZNF606, HIVEP1, PCF11, TAOK1,
EFCAB13, RP11-347C12.1, ZNF808, DOP1A, ZBTB20, SPG11, SOS1, CREBRF, ZNF790, CATSPER2, SMAD4, RIMKLB, TUT4, CLMN, PLEKHA5, ARID5B, LRRC37B, ZNF814, RP11-124L9.2, NAIP, MPDZ, MGA, ZNF609, WNK1, AC073333.1,
SECISBP2, RP11-9J18.1, PRSS48, LRP6, ATF7, RP11-437B10.1, BICRAL, POU5F2, CDK12, GOLGA4, NR2C2, SETX, KAT6A, ZNF891, MFSD1P1, SLC22A5, MEF2A, TTC3, ANKRD12, TAS2R30, FAM120B, OMG, HERC1, TNRC6C, ABI2,
TIGD1, TTBK2, KIAA1217, TCP11L2, AHI1, HIPK3, FOXO1, KANSL1L, ZNF571, DIP2C-AS1, ERCC6L2, AASS, FNBP4, FER, EXOSC6, PIAS2, RGPD5, ANKRD36, ERC1, RANBP2, PBX1, B4GALNT2, SPDYE5, ZNF780B, ATXN3,
BCL2, ETF1P2, RBM47, ZNF37A, PHLPP2, LRP2BP, LRRC37A2, KIAA0825, CDKL5, CEP95, ZMAT1, CREBBP, PCM1, ATXN7L1, COBLL1, GRK3, VPS13D, ZBED6, OGT, SENP6, ZNF160, POU2F1, RNF213, LYST, ZNF33B,
GPR18, GK5, NLGN4Y, DYRK1A, ZNF236, CSPG4P12, HELB, MYO5C, NHSL2, USP31, MYSM1, PARP8, RAB21, ZNF445, NPHP3, USP6NL, RNF152, RFFL, PTPN13, KLF3, ZNF506, ZNF529, PLAGL1, SCAF11, TSHZ2
